# GOBP_NEGATIVE_REGULATION_OF_TRANSPORT

Organism: Homo sapiens
Source: MSigDB 2026.2.Hs, GO biological process

negative regulation of transport

Members (421):
MIR424, KCNB1, PRKCE, HCRT, SFRP4, PROM2, OSR1, LGI1, NOTCH1, ABCA7, TRAT1, SNX33, TMBIM6, MIR30D, MIR17, TACR2, GHSR, VAMP3, CCR2, DLG4, KLF7, KCNQ1, SELENOS, RUBCN, MIR302A,
HTR2A, ADTRP, KCNH2, TGFB1, PPP3CB, CALCA, GPR35, TPR, SLC43A1, FFAR4, YRDC, ANXA2P2, ABCA2, MTNR1B, TCAF2, PICALM, IL12A, IL11, PXK, CD36, KCNE2, UNC119, IRS2, P2RY1, RAB33B,
HTR1B, NRG1, PRTN3, UBE2J1, SLC26A5, ANXA2, SLC30A1, SRRM3, ADIPOQ, MIR129-1, LRPAP1, FRMD4A, RAB11FIP1, STX1B, ATF4, BMP8A, CCN3, SYT11, LEP, ANKRD13A, INS, CRBN, MIR107, TNFRSF1A, PSMD9,
GNAZ, BIN1, MIR148A, SREBF2, TLR9, CD300LF, ARHGAP8, MIR192, WDR54, CDK5, RSAD2, RANGAP1, FKBP1B, VDAC1, PID1, CARTPT, ERLEC1, RGS4, ERP29, NPVF, CD300A, CSK, ANXA13, JAGN1, MIR144,
WWP2, CD200, ABCC8, ENPP1, MIR326, EPO, CD47, DRD4, FGF23, GSTO1, IDH2, RAB11FIP3, CASQ2, RAC1, NEU3, FAM76B, SHH, DRD3, YWHAE, EDN1, ANXA1, REST, MIR103A1, CABP1, PIP4P2,
PIM3, GABBR1, MIR19B1, NUP153, ITGB3, EPHA5, INSIG1, SIRT4, DPH3, PRRT2, NEUROG1, NPFF, ADRA2B, RBM10, MIR34A, LRRK2, MIR301B, UBQLN2, MIR130B, APPL1, IL12B, KCNE5, SEMG1, MIR9-1, MRLN,
LRSAM1, CLDN3, CACNA1F, NPY5R, SP100, PNKD, DCANP1, LILRB1, SNCA, HAMP, WNK3, ADORA1, BARD1, LYPLAL1, MIR508, GPM6B, ISCU, PDE1C, CRHBP, IL1RAPL1, UCN, KCNE3, TLR2, UBR3, UFM1,
AKT2, NEDD4, TFF2, MIR27A, TNF, MIR181B1, F2R, PLA2G10, PLN, ADAM23, HLA-F, GRM7, UCP2, LIF, CAMK2D, STK39, ARF6, MIR185, UBE2G2, ANKRD27, EPPIN, PTGER3, TSPO, CD84, MIR1-1,
PPP3R2, RHBDF2, OSM, CHGA, FERMT1, ANK3, SIRT6, LGALS3, EPHA3, MMP9, MIR26A1, PTGER1, MIR200C, NR1H3, RAP1BL, OAZ2, VAMP8, MIR206, ANKRD13B, NR1H2, NTSR1, CRYAA, MIR19A, CAV3, APOD,
CYP51A1, IL1B, CALM1, GGCX, PACSIN3, MIR205, ADRA2C, APOA2, PEA15, APOC2, STXBP6, INHBA, MIR448, CRY2, C9orf72, MIR212, MIR499A, MIR34B, YOD1, VPS35, ABHD17A, PPP3CA, SUFU, MIR186, INPP5K,
PKDCC, CD74, ARHGAP1, FAM3D, ADRA2A, MCTP1, RIN3, TIFAB, GNAI2, MIR33B, NEDD4L, RHBDF1, NOC4L, RAP1B, PLSCR1, MIR93, MIR133B, GNAI1, SERGEF, MTMR2, SPX, PTK2B, FCGR2B, PDE8B, NPY2R,
NCKAP1L, MIR208B, GOPC, ITGAV, ERBB3, LYPLA1, RACK1, MAPK3, GSK3A, CRY1, COMMD1, GRB10, SYT4, PPM1F, ACTN2, MIDN, PPP3CC, MCUB, SVIP, DERL2, CEACAM1, HES1, MIR33A, DERL3, SPI1,
OPRK1, B2M, WDR41, ALDH7A1, MIR758, NMB, APOE, MIR766, DRD2, ATXN2, MIR145, APOC1, CRHR1, DYSF, OS9, MIR451A, MIR133A1, RSC1A1, ATP1A2, NFKBIA, CTNND1, NECAB2, KCNRG, HMGB1, SDCBP,
IRS1, OAZ3, RAP1A, PLA2R1, ACSL4, PRKCB, LILRB2, CYP4F2, MIR24-1, MTMR4, MIR143, AKT1, KCNE1, HMGCR, GABRE, SCAMP5, MIR30C1, ABAT, CAV1, GNAO1, RGS2, MIR27B, EGF, NPSR1, MIR873,
FIS1, SESTD1, KCNJ11, SNX3, OPRM1, STXBP3, PCSK9, PRKN, OAZ1, MDFIC, SNX12, CALM3, PARK7, MIR146A, DDX39A, LGALS9, MIR29B1, ATP9A, KCNK9, FMR1, SMCR8, APOC3, PTEN, HADH, ARL6IP5,
MIR128-1, CTTNBP2NL, YWHAQ, MIR328, GNAQ, MIR495, RAB23, WNK1, UBAC2, SH3GL3, CHP1, VPS4B, YWHAB, MIR613, UBQLN1, ARFIP1, CRYAB, THBS1, SLN, PRKD1, RAB11FIP5, AGT, TNFRSF1B, RPL36, ANKRD13D,
SLC43A2, GJA1, INHBB, APPL2, WNK4, MIR208A, PPP3R1, FOXO1, RAB7A, CERS1, CBARP, MIR199A1, SIRPA, NMU, INHA, SCT, NOS1, STC1, SUMO1, CALM2, SYT1

Exact source: GO:0051051
